Organism: Homo sapiens
Source: Harmonizome
Sets of proteins targeted by drugs by manual literature curation

N-(3,5-dibromo-4-hydroxyphenyl)-4-hydroxy-3,5-dimethylbenzamide: TTR
Calcipotriol: CYP24A1, MPO, VDR
  A seco-cholestane that has formula C27H40O3. (Chemical Entities of Biological Interest Ontology, CHEBI_50749)
SCV-07: TLR2, TLR4, TLR7, TLR9
Carboxymycobactin T: LCN2
Cimicoxib: PTGS2
  An imidazole substituted at positions 1, 4 and 5 by 4-aminosulfonylphenyl, chloro and 3-fluoro-4-methyoxyphenyl groups respectively. A selective cyclooxygenase 2 inhibitor, it is used in veterinary medicine for the control of pain and inflammation associated with osteoarthritis in dogs. (Chemical Entities of Biological Interest Ontology, CHEBI_76127)
Trimethadione: CACNA1G, CYP2C19, CYP2C8, CYP2C9, CYP2E1, CYP3A4
Varenicline: CHRNA3, CHRNA4, CHRNA6, CHRNA7
T-1249: SERPINA5
Gatifloxacin: ALB
Carmustine: CYP1A2, GSR
Cu-Bicyclam: LYZ
6-(3-BROMO-2-NAPHTHYL)-1,3,5-TRIAZINE-2,4-DIAMINE: HSP90AA1
5-Fluoro-Beta-L-Gulosyl Fluoride: MAN2A1
Perampanel: GRIA1
Tatp: NNT
4-(5,11-DIOXO-5H-INDENO[1,2-C]ISOQUINOLIN-6(11H)-YL)BUTANOATE: TOP1
PASBN: SRC
9-N-Phenylmethylamino-Tacrine: BCHE
Difluprednate: NR3C1
Dehydroascorbic Acid: SLC2A1
  A tetrahydrofuranone that has formula C6H6O6. (Chemical Entities of Biological Interest Ontology, CHEBI_17242)
PHX1149: DPP4
Brimonidine: ADRA2A, ADRA2B, ADRA2C, AOX1
  A quinoxaline derivative that has formula C11H10BrN5. (Chemical Entities of Biological Interest Ontology, CHEBI_3175)
Ethosuximide: CACNA1G, CYP2E1, CYP3A43, CYP3A5, CYP3A7
  A dicarboximide that is pyrrolidine-2,5-dione in which the hydrogens at position 3 are substituted by one methyl and one ethyl group. An antiepileptic, it is used in the treatment of absence seizures and may be used for myoclonic seizures, but is ineffective against tonic-clonic seizures. (Chemical Entities of Biological Interest Ontology, CHEBI_4887)
Pentanal: PRKACA
  A fatty aldehyde composed from five carbons in a straight chain (Chemical Entities of Biological Interest Ontology, CHEBI_84069)
N~2~-(biphenyl-4-ylsulfonyl)-N-hydroxy-N~2~-(2-hydroxyethyl)glycinamide: MMP3
RU85493: SRC
Nabumetone: CYP1A2, MPO, PTGS1, PTGS2
Pregabalin: CACNA1A, SLC1A1
1,8-Di-Hydroxy-4-Nitro-Anthraquinone: CSNK2A1
CRA_10433: PRSS1

Collection: DrugBank Drug Targets
